# 2-alkenal reductase [NAD(P)H] activity

Organism: Rattus norvegicus
Source: Gene Ontology annotations
Aspect: molecular function
Evidence codes: IEA electronic annotation

Catalysis of the reaction: n-alkanal + NAD(P)+ = alk-2-enal + NAD(P)H + H+.

Genes annotated directly (1):
- Ptgr1 (prostaglandin reductase 1): enables, IEA

Identifier: GO:0032440
Synonyms: 2-alkenal reductase [NAD(P)+] activity
Parent terms: is a oxidoreductase activity, acting on the CH-CH group of donors, NAD or NADP as acceptor
Child terms with annotated genes: 2-alkenal reductase (NADPH) activity (1)
